Organism: Homo sapiens
Source: Harmonizome dataset Pathway Commons Protein-Protein Interactions
Set type: interacting protein
Association: protein-protein associations from low-throughput or high-throughput protein-protein interaction data
Measurement: association by data aggregation

Genes (8):
CALM1, KDM1A, MDFI, NRF1, PASK, PRMT7, STK24, SUV39H1

Set: ZBTB24
zinc finger and BTB domain containing 24. This gene encodes a protein similar to a protein in rodents which is induced by bone morphogenic protein 2 in vitro. [provided by RefSeq, Aug 2011] (NCBI Entrez Gene Database, 9841)
Link: http://www.ncbi.nlm.nih.gov/gene/9841
